Organism: Drosophila melanogaster
Source: Alliance of Genome Resources disease annotations
Evidence codes: IEA electronic annotation

Associated genes (1):
- Vps45 (Vacuolar protein sorting 45): implicated via orthology, IEA based on VPS45 (Hsa), vps-45 (Cel)

Disease: severe congenital neutropenia 5
A severe congenital neutropenia characterized by neutropenia and neutrophil dysfunction, a lack of response to G-CSF, life-threatening infections, bone marrow fibrosis, and renal extramedullary hematopoiesis that has material basis in homozygous or compound heterozygous mutation in the VPS45 gene on chromosome 1q21.2.
Identifier: DOID:0112132
Synonyms: congenital neutropenia-bone marrow fibrosis-nephromegaly syndrome; congenital neutropenia-myelofibrosis-nephromegaly syndrome; SCN5; severe congenital neutropenia 5, autosomal recessive; VPS45 deficiency
Parent terms: is a severe congenital neutropenia; is a autosomal recessive disease
